# Glaucoma-ectopia lentis-microspherophakia-stiff joints-short stature syndrome ORPHA:2084

Organism: Homo sapiens
Source: Enrichr library Orphanet Augmented 2021
Set type: genes associated with a disease
Resource: http://www.orphadata.org/

Genes (101):
- ABI3BP (ABI family member 3 binding protein)
- ADAMTS1 (ADAM metallopeptidase with thrombospondin type 1 motif 1)
- ADAMTS12 (ADAM metallopeptidase with thrombospondin type 1 motif 12)
- ADAMTS5 (ADAM metallopeptidase with thrombospondin type 1 motif 5)
- ADAMTSL1 (ADAMTS like 1)
- ADGRL4 (adhesion G protein-coupled receptor L4)
- ANGPTL2 (angiopoietin like 2)
- ANTXR1 (ANTXR cell adhesion molecule 1)
- BGN (biglycan)
- BICC1 (BicC family RNA binding protein 1)
- BMPER (BMP binding endothelial regulator)
- C1QTNF5 (C1q and TNF related 5)
- C1S (complement C1s)
- CACNA2D1 (calcium voltage-gated channel auxiliary subunit alpha2delta 1)
- CALD1 (caldesmon 1)
- CAVIN1 (caveolae associated protein 1)
- CCDC80 (coiled-coil domain containing 80)
- CCN1 (cellular communication network factor 1)
- CCN2 (cellular communication network factor 2)
- CCN4 (cellular communication network factor 4)
- CDH11 (cadherin 11)
- CLMP (CXADR like cell adhesion molecule)
- COL12A1 (collagen type XII alpha 1 chain)
- COL14A1 (collagen type XIV alpha 1 chain)
- COL16A1 (collagen type XVI alpha 1 chain)
- COL1A1 (collagen type I alpha 1 chain)
- COL1A2 (collagen type I alpha 2 chain)
- COL3A1 (collagen type III alpha 1 chain)
- COL4A1 (collagen type IV alpha 1 chain)
- COL4A2 (collagen type IV alpha 2 chain)
- COL5A1 (collagen type V alpha 1 chain)
- COL5A2 (collagen type V alpha 2 chain)
- COL6A1 (collagen type VI alpha 1 chain)
- COL6A3 (collagen type VI alpha 3 chain)
- COL8A1 (collagen type VIII alpha 1 chain)
- DCN (decorin)
- DDR2 (discoidin domain receptor tyrosine kinase 2)
- DKK3 (dickkopf Wnt signaling pathway inhibitor 3)
- DLC1 (DLC1 Rho GTPase activating protein)
- DST (dystonin)
- DZIP1 (DAZ interacting zinc finger protein 1)
- EDIL3 (EGF like and discoidin domains 3)
- EDNRA (endothelin receptor type A)
- EFEMP1 (EGF-like fibulin extracellular matrix protein 1)
- FAP (fibroblast activation protein alpha)
- FAT4 (FAT atypical cadherin 4)
- FBN1 (fibrillin 1)
- FBXL7 (F-box and leucine rich repeat protein 7)
- FERMT2 (FERM domain containing kindlin 2)
- FGF2 (fibroblast growth factor 2)
- FIBIN (fin bud initiation factor homolog)
- FLNC (filamin C)
- FN1 (fibronectin 1)
- FRMD6 (FERM domain containing 6)
- FSTL1 (follistatin like 1)
- GJA1 (gap junction protein alpha 1)
- GLT8D2 (glycosyltransferase 8 domain containing 2)
- HMCN1 (hemicentin 1)
- ISLR (immunoglobulin superfamily containing leucine rich repeat)
- ITGA11 (integrin subunit alpha 11)
- ITGBL1 (integrin subunit beta like 1)
- JCAD (junctional cadherin 5 associated)
- KANK2 (KN motif and ankyrin repeat domains 2)
- KIRREL1 (kirre like nephrin family adhesion molecule 1)
- LAMA4 (laminin subunit alpha 4)
- LAMB1 (laminin subunit beta 1)
- LHFPL6 (LHFPL tetraspan subfamily member 6)
- LMOD1 (leiomodin 1)
- LOX (lysyl oxidase)
- LOXL2 (lysyl oxidase like 2)
- LUM (lumican)
- MEDAG (mesenteric estrogen dependent adipogenesis)
- MMP2 (matrix metallopeptidase 2)
- MPDZ (multiple PDZ domain crumbs cell polarity complex component)
- MSRB3 (methionine sulfoxide reductase B3)
- NID2 (nidogen 2)
- NNMT (nicotinamide N-methyltransferase)
- PAMR1 (peptidase domain containing associated with muscle regeneration 1)
- PAPPA (pappalysin 1)
- PCDH18 (protocadherin 18)
- PDGFRA (platelet derived growth factor receptor alpha)
- PDGFRB (platelet derived growth factor receptor beta)
- POSTN (periostin)
- PRKG1 (protein kinase cGMP-dependent 1)
- PRRX1 (paired related homeobox 1)
- PXDN (peroxidasin)
- RBMS3 (RNA binding motif single stranded interacting protein 3)
- SLIT2 (slit guidance ligand 2)
- SLIT3 (slit guidance ligand 3)
- SNAI2 (snail family transcriptional repressor 2)
- SRPX (sushi repeat containing protein X-linked)
- SRPX2 (sushi repeat containing protein X-linked 2)
- SSC5D (scavenger receptor cysteine rich family member with 5 domains)
- SULF1 (sulfatase 1)
- SVEP1 (sushi, von Willebrand factor type A, EGF and pentraxin domain containing 1)
- SYDE1 (synapse defective Rho GTPase activating protein 1)
- SYNC (syncoilin, intermediate filament protein)
- THBS2 (thrombospondin 2)
- THY1 (Thy-1 cell surface antigen)
- TIMP3 (TIMP metallopeptidase inhibitor 3)
- TMEM47 (transmembrane protein 47)
